RNA ligase (ATP) activity
Macaca mulatta, Gene Ontology annotations

Catalysis of the reaction: ATP + (ribonucleotide)n-3'-hydroxyl + 5'-phospho-(ribonucleotide)m = (ribonucleotide)n+m + AMP + diphosphate.

Identifier: GO:0003972
Parent terms: is a RNA ligase activity
Aspect: molecular function
Evidence codes: IEA electronic annotation

Genes annotated directly (1):
- RLIG1 (RNA 5'-phosphate and 3'-OH ligase 1): enables, IEA
